Organism: Homo sapiens
Source: Enrichr library Rummagene transcription factors
Set type: gene sets mined from supplementary tables of open-access papers
Resource: https://rummagene.com/

Genes (556):
CCL2 ZNF582 HOXB1 KIF15 NR4A3 FOXB1 HAND2 ZIC5 ZNF569 H4C13 NR2F2 SETSIP KANK1 SESN3 H4C1 APOBEC3B GRAMD2B SRSF4 H4C2 ZEB2 FERD3L CACNA1G TCF12 SGMS1 CDYL
TNRC6A ELAVL2 CDC14B TCF4 FRAT2 FOXA2 EVX1 WEE1 NEUROG1 SYNPR SPAG6 LBP CNTNAP3 H2BC13 MAP3K3 POU5F1 FGF2 OLFM2 CAVIN3 THBS2 LRRN1 MAN2C1 UBR5 FGFR2 GATA6
CERKL PBDC1 GLDC RASGRF2 FAM180A CYYR1 SKIL GPC3 NPAS3 HAND1 TXN2 FGF20 MRO PROX1 H1-3 NR6A1 BHLHE22 HOXD11 PRKRIP1 CSMD3 CDC7 TIMM23B H4C12 ARX ISL2
H2AC8 ADRA1A FUS H4C4 MTBP KCNMB4 EN1 PPP2R1B PRDM14 KAT6A FOXD3 NUP155 KIFBP DPYSL3 ROR1 ABTB2 XCL1 ATP6V1D TRIM24 HOXC12 NEUROG2 SET H3C13 RAB5A DDX31
SOX17 PAX2 ZIC4 H4C14 SORBS1 ARID1B TSC22D1 JPT1 DLX5 ANKRD1 ANKHD1 B3GALT4 JADE1 SLIRP BUB3 SFRP2 OR2M5 FZD10 ALKBH1 OR2M7 PTPN2 LARGE1 LY96 NEFL DHDDS
ICMT DPYSL2 RAD51C GABRA5 ADAMTS16 REST EIF1AY NKX2-1 OSR1 GAS1 GABRR2 TJP3 RDH10 PAX6 LAMA4 TFPT USP44 CBY1 ME3 MMP16 KLHL5 FBXW11 TFAP2D GBX2 MKRN4P
SEMA3A GUCY2F WDFY3 CCDC6 MEIS2 ZMPSTE24 DUSP12 SIM1 KIAA1143 IKZF3 ATP6V1G1 HTR2C TBX5 BMP7 AMIGO2 RHCE AASDH PSMA3 HSP90AA4P TCF7L1 MKX HBG2 HOXB6 GSX1 RBM22
NFIX NEBL SHROOM3 TMEM217 H2AC21 CDC14C C1R DLL1 HOXC4 LHX1 PCLAF OR2M3 SLC24A3 NFIA NANOG CPT1A CDX2 GCNT2 TBX20 LHX5 GALNT3 CAVIN1 GAP43 H4C6 LHX2
PAK1 GSC H4C5 ATAD2 ARPC5 SSTR1 HSCB OGA CCN2 SMARCAD1 CLEC7A RFX4 TEX14 COMMD3 WT1 MNDA BDH1 LRRTM3 TFAP2C FGFR1 SLC24A2 USP7 LEF1 ADD3 TCF21
KRTAP19-6 DPPA4 FOXJ1 FOXC1 URM1 BAMBI CBX8 HAS2 SALL1 ETV3 TBC1D22B HOXA9 SLC4A1AP NKX2-3 SPIC ASCL2 PTF1A PLA2G4A OTX1 SLC60A2 PYHIN1 CYP26B1 SPAG9 PDE10A MRPS16
CA4 ZIC2 COL12A1 LONRF3 ST8SIA4 DHRS3 CPS1 HBE1 POLR3G JARID2 IFIH1 NUCKS1 H4C16 LHPP OR52A5 HOXA4 ZFHX3 EOMES RFTN2 CSAD CUZD1 APOBEC3F BAG5 CPB1 ZFP36L1
JUP KCNH5 PPP1R17 LRAT NRN1 ENKD1 ZKSCAN5 H2AJ RGL1 DTNA VTI1A ST6GAL2 NR2E1 CHST6 ZPBP2 DLX4 ISL1 GRID2 PHF8 DACH1 GTPBP1 HMCN1 RAD54B HOXA7 KLHL4
KATNBL1 BRINP3 OR2M2 ACD ESX1 PHGDH NPSR1 CDX1 ONECUT2 SFR1 NFE2L3 SMG5 KCNN2 ANKHD1-EIF4EBP3 MCC TLE3 HHEX SP8 PIP5K1C KDM3A PEX13 H4C9 DUSP6 CD82 NKX6-1
JUND SPRED1 PRLHR PLPP1 NKX2-2 CLEC3A GTF3C4 MSC H4C3 GRHL2 EIF1AX APOBEC3D SSBP2 ANO8 MTM1 CHST5 PRPS1 XCL2 SHC3 HOXB5 OR5AR1 NR2F1 NANOGP1 GTPBP3 SNRPN
EPHA4 KCNN3 SNX5 GADD45G NT5E CABLES1 MKRN1 GNG10 NEFM EXOC3L2 YAF2 GATA4 H4C8 SLC30A1 GFRA1 STMN2 KLHL14 APOBEC3H TGIF2 EN2 DLX1 SLC44A1 LEFTY2 MED12 CNTNAP3C
RORB CDK14 OLFML3 OSR2 ENPP2 OLFML2A PDX1 HOXA13 CDC50A DSC3 PRPF31 H4C11 H4C15 NELL1 EIF2S1 TSTD2 H3C15 VPS52 INSM1 ITIH6 H1-5 DNAJC9 IQCN COA8 STEAP2
MAB21L1 MLLT10 FOXO1 IL1RAPL1 SIX6 RPL32 PREX2 GLI3 KRTAP19-1 KRTAP19-3 FGF3 TMEM217B AUH BUB1B MAGED2 WDR36 WDR20 POU3F2 ARMCX5 HOXB3 HOXA6 PRDM13 CNTNAP3B LINGO1 KLF7
GJA1 DMRT1 GAD2 SFRP1 PLAA DBR1 PTHLH OBI1 KDR FEZF2 COMMD7 NR4A2 TLX1 TAL1 IRX2 CA2 SRRM4 HOXB4 GABRG3 IL2RG NCBP1 MRPL13 ALOXE3 ADRA2A HSP90AA1
ZDHHC6 KRTAP19-5 PARD3 FEZ1 SIX1 LBX1 EXOSC9 KRTAP3-1 KLF5 PARG TAF12 PNISR FLI1 ZHX2 TRPS1 DLX2 RBBP5 INF2 PPP2R3A TALDO1 NOS1AP PHF21A SUPT7L H2AC4 SFXN1
PDCL EPHA1 CACNA2D1 HMGB2 OLIG3 UBE2D3 SNURF GPS1 SKA2 FICD RIF1 POU2F3 RPS18 ENTPD1 HBG1 ID2 BLCAP TRA2A RNF24 LGI1 H2BC5 TBL1XR1 RPS3A MMP2 APOBEC3G
POU3F4 ZIC1 LRFN3 ZNF394 TRIP4 TNC NKX2-5 H2AC20 NCOA1 NANOGP8 TIMM23 ASIC4 ZIC3 STAT3 INHA DKK1 RHD CD99L2 TDRD5 WDR49 NPLOC4 SOX2 OTP H3C14 LRRC2
MYF5 CHRNA1 HOXA3 HESX1 SOX5 CDC123 CAPZA2 MAD1L1 TBX3 TOP2A FGF1 POU5F1B SULT1C2 CDK17 ADAMTSL1 SULF1 RIC8B ORC1 NUDT5 IER5L ONECUT1 C1QA GRAP2 NAALAD2 SMIM3
PIPOX HMG20A KITLG PAX7 CDH1 MEIS1

Gene set: PMC4149371-pone.0105180.s010.xls-OCT4-GENE POU5F1
Study: PMC4149371
